mitochondrial degradosome
Rattus norvegicus, Gene Ontology annotations

A mitochondrial protein complex with 3' to 5' exoribonuclease activity that participates in intron-independent turnover and processing of mitochondrial transcripts. In humans, the mitochondrial degradosome is a pentameric complex, and in yeast it exists as a heterodimer.

Identifier: GO:0045025
Synonyms: mtEXO
Parent terms: is a mitochondrial protein-containing complex; is a exoribonuclease complex
Aspect: cellular component
Evidence codes: IBA biological aspect of ancestor; IEA electronic annotation; ISO sequence orthology; ISS sequence or structural similarity

Genes annotated directly (2):
- Pnpt1 (polyribonucleotide nucleotidyltransferase 1): part of, IEA; ISO
- Supv3l1 (Suv3 like RNA helicase): part of, ISS; IBA; IEA; ISO
